Organism: Homo sapiens
Source: Enrichr library PFOCR Pathways 2023
Set type: genes read from a pathway figure of a published paper
Resource: https://pfocr.wikipathways.org/

Genes (13):
CD6, VEGFC, CFLAR, VEGFA, ATF4, NFKBIA, PDGFB, MDM2, KITLG, MMP9, TP53, PLK1, TRIM25

Gene set: PMC7500163 F1
Study: PMC7500163
